Organism: Homo sapiens
Source: miEAA, miRWalk GO mature

microRNAs (23):
hsa-miR-146a-5p hsa-miR-193b-3p hsa-miR-615-3p hsa-miR-26b-5p hsa-miR-148a-3p hsa-miR-130b-3p hsa-miR-148b-3p hsa-miR-19b-3p hsa-miR-15a-5p hsa-miR-192-5p hsa-miR-1-3p hsa-miR-409-3p hsa-miR-105-5p hsa-miR-21-5p hsa-miR-16-5p hsa-let-7i hsa-miR-215-5p hsa-miR-106b-5p hsa-let-7i-5p hsa-miR-19a-3p hsa-miR-15b-5p hsa-miR-335-5p hsa-miR-29b-3p

microRNA set: GO0032700 negative regulation of interleukin 17 production
